Organism: Homo sapiens
Source: GenCC gene-disease validity submissions

Genes (1):
- COL6A2 (collagen type VI alpha 2 chain): definitive (autosomal recessive, G2P) PMID:11381124 PMID:12218063; definitive (autosomal dominant, G2P) PMID:15563506 PMID:18366090

Disease: Ullrich congenital muscular dystrophy 1B
Identifier: MONDO:0958235
